Structure: ABprpapaaa
Species: Caenorhabditis elegans
Database: Alliance of Genome Resources curated wild-type expression
Description: embryonic cell
Identifier: WBbt:0006588
Parent terms: is a embryonic cell

Genes expressed here (8):
- hlh-2 (Helix-loop-helix protein hlh-2): (Nematoda Life Stage, in situ reporter) PMID:26073017
- ten-1 (EGF-like domain-containing protein;Teneurin-1;Tox-GHH domain-containing protein): (Nematoda Life Stage, in situ reporter) PMID:15936327
- egl-18 (Putative transcription factor egl-18): (Nematoda Life Stage, in situ reporter) PMID:11532911
- hlh-16 (BHLH domain-containing protein): (Nematoda Life Stage, in situ reporter) PMID:26073017; (Nematoda Life Stage, in situ reporter) PMID:21737278
- ref-2 (Zinc finger transcription factor ref-2): (Nematoda Life Stage, in situ reporter) PMID:19386265
- pop-1 (Protein pop-1): (Nematoda Life Stage, in situ reporter) PMID:26073017
- elt-6 (Transcription factor elt-6): (Nematoda Life Stage, in situ reporter) PMID:11532911
- hlh-3 (Helix-loop-helix protein 3): (Nematoda Life Stage, in situ reporter) PMID:26073017
